Organism: Homo sapiens
Source: Harmonizome dataset Sanger Dependency Map Cancer Cell Line Proteomics
Set type: cell line
Association: gene-cell line associations by differential expression of genes across cell lines
Measurement: protein expression by mass spectrometry

Higher abundance (97):
ENPP1, PRKCB, CEP78, SAFB2, FCGRT, SLC27A1, IGF2BP1, RDX, PGAM5, CAV2, ATP11C, STX10, EXOSC4, XYLT2, SORD, NAPG, FADS2, POU6F2, IL17RA, SNX18, RPL12, CHTOP, ACIN1, TIMM10B, GLG1,
C19orf53, NCOA5, BACC1, JPH1, RNF167, G3BP2, POSTN, PLEKHG4, MMP27, NYAP1, DNM1, PLPP6, RNF2, SNRPD3, MRPL39, STRBP, KNG1, LYRM7, CDK6, FADS1, TIMM8B, LUC7L, IL1RAP, EXOSC7, IK,
EPB41, MRGPRG-AS1, NOSIP, TYSND1, COA7, IPO5, KIF3A, HNRNPC, NME4, PTPN13, MRPL1, PHAX, RBM27, GATC, LOC105371745, ABHD6, PNO1, GRSF1, SNRNP70, TIMM13, PPHLN1, NHSL3, SNW1, GPATCH4, HNRNPA1,
CRACR2B, ALDH7A1, RHOT2, LMNB1, CHGA, KDSR, ELP2, MRPL53, FUBP3, HAX1, PUS1, CDC40, KRT33B, CD99, RCOR1, SAMD1, CEBPB, FDX1, ZC3H13, RNF5, SPIN1, SMPD1

Lower abundance (99):
- AAR2 (AAR2 splicing factor)
- ACTR1B (actin related protein 1B)
- ANKH (ANKH inorganic pyrophosphate transport regulator)
- ANKLE1 (ankyrin repeat and LEM domain containing 1)
- APOA1 (apolipoprotein A1)
- ARHGEF11 (Rho guanine nucleotide exchange factor 11)
- BAIAP2L1 (BAR/IMD domain containing adaptor protein 2 like 1)
- BCL10 (BCL10 immune signaling adaptor)
- BPGM (bisphosphoglycerate mutase)
- CANT1 (calcium activated nucleotidase 1)
- CAPZA2 (capping actin protein of muscle Z-line subunit alpha 2)
- CAST (calpastatin)
- CDCA2 (cell division cycle associated 2)
- CDCP1 (CUB domain containing protein 1)
- CDK5RAP1 (CDK5RAP1 mitochondrial tRNA methylthiotransferase)
- CHD7 (chromodomain helicase DNA binding protein 7)
- COL10A1 (collagen type X alpha 1 chain)
- COX6A1 (cytochrome c oxidase subunit 6A1)
- CSRP2 (cysteine and glycine rich protein 2)
- DCAKD (dephospho-CoA kinase domain containing)
- DYNLT3 (dynein light chain Tctex-type 3)
- EFCAB14 (EF-hand calcium binding domain 14)
- ELMO1 (engulfment and cell motility 1)
- ENPP4 (ectonucleotide pyrophosphatase/phosphodiesterase 4)
- EXOC6B (exocyst complex component 6B)
- FAM76B (family with sequence similarity 76 member B)
- FGFRL1 (fibroblast growth factor receptor like 1)
- FNDC3B (fibronectin type III domain containing 3B)
- FOXP4 (forkhead box P4)
- GNG12 (G protein subunit gamma 12)
- GOT2 (glutamic-oxaloacetic transaminase 2)
- HLA-F (major histocompatibility complex, class I, F)
- HRAS (HRas proto-oncogene, GTPase)
- HRCT1 (histidine rich carboxyl terminus 1)
- IFI35 (interferon induced protein 35)
- ILK (integrin linked kinase)
- ITGA3 (integrin subunit alpha 3)
- ITGA4 (integrin subunit alpha 4)
- KIT (KIT proto-oncogene, receptor tyrosine kinase)
- LCOR (ligand dependent nuclear receptor corepressor)
- LGALSL (galectin like)
- LOXL1 (lysyl oxidase like 1)
- LRCH4 (leucine rich repeats and calponin homology domain containing 4)
- LVRN (laeverin)
- MBD2 (methyl-CpG binding domain protein 2)
- MCRIP2 (MAPK regulated corepressor interacting protein 2)
- MED29 (mediator complex subunit 29)
- MED9 (mediator complex subunit 9)
- METTL2B (methyltransferase 2B, tRNA N3-cytidine)
- MRPL42 (mitochondrial ribosomal protein L42)
- MSL3B (MSL complex subunit 3B)
- MYH11 (myosin heavy chain 11)
- MYH9 (myosin heavy chain 9)
- NDE1 (nudE neurodevelopment protein 1)
- NFASC (neurofascin)
- NOL3 (nucleolar protein 3)
- NRM (nurim)
- NSD1 (nuclear receptor binding SET domain protein 1)
- NUDT14 (nudix hydrolase 14)
- NUP42 (nucleoporin 42)
- OGFOD1 (2-oxoglutarate and iron dependent oxygenase domain containing 1)
- ORC1 (origin recognition complex subunit 1)
- PAIP2 (poly(A) binding protein interacting protein 2)
- PDE6D (phosphodiesterase 6D)
- PKP2 (plakophilin 2)
- PODXL2 (podocalyxin like 2)
- RAB11FIP5 (RAB11 family interacting protein 5)
- RBSN (rabenosyn, RAB effector)
- RXRB (retinoid X receptor beta)
- S100A6 (S100 calcium binding protein A6)
- SCARA5 (scavenger receptor class A member 5)
- SFXN3 (sideroflexin 3)
- SIRT5 (sirtuin 5)
- SLAMF7 (SLAM family member 7)
- SLC12A4 (solute carrier family 12 member 4)
- SLC39A14 (solute carrier family 39 member 14)
- SNX7 (sorting nexin 7)
- SORL1 (sortilin related receptor 1)
- SPDL1 (spindle apparatus coiled-coil protein 1)
- STXBP1 (syntaxin binding protein 1)
- SVIP (small VCP interacting protein)
- SYNE3 (spectrin repeat containing nuclear envelope family member 3)
- SYTL1 (synaptotagmin like 1)
- TADA2B (transcriptional adaptor 2B)
- TAP2 (transporter 2, ATP binding cassette subfamily B member)
- TAPBP (TAP binding protein)
- TBC1D9B (TBC1 domain family member 9B)
- TLK1 (tousled like kinase 1)
- TLK2 (tousled like kinase 2)
- TRADD (TNFRSF1A associated via death domain)
- TRIM11 (tripartite motif containing 11)
- TRMU (tRNA mitochondrial 2-thiouridylase)
- TSPYL1 (TSPY like 1)
- TUBB2A (tubulin beta 2A class IIa)
- VMA22 (vacuolar ATPase assembly factor VMA22)
- XRN1 (5'-3' exoribonuclease 1)
- ZBTB21 (zinc finger and BTB domain containing 21)
- ZBTB7A (zinc finger and BTB domain containing 7A)
- ZNF768 (zinc finger protein 768)

Gene list: ES1
Link: https://cellmodelpassports.sanger.ac.uk/passports/SIDM00266
